Organism: Homo sapiens
Source: Enrichr library CellMarker 2024
Set type: marker genes of a cell type
Resource: http://bio-bigdata.hrbmu.edu.cn/CellMarker/

Genes (9):
CD24, CD44, CD47, ETFA, KRT20, KRT5, POU5F1, PROM1, SOX2

Set: Cancer Stem Cell Bladder Human
